# PMC1087506__F8

Organism: Homo sapiens
Source: Harmonizome dataset PFOCR Pathway Figure Associations 2024
Set type: pathway
Association: protein-pathway associations extracted from figures in published literature
Measurement: association by literature curation

IRAK1 functions in the TLR and IL-1B pathway upstream of convergence with the TNFA pathway (Pathway Figure Optical Character Recognition, )

Genes (7):
- TRADD (TNFRSF1A associated via death domain)
- FOS (Fos proto-oncogene, AP-1 transcription factor subunit)
- JUN (Jun proto-oncogene, AP-1 transcription factor subunit)
- MYD88 (MYD88 innate immune signal transduction adaptor)
- TRAF2 (TNF receptor associated factor 2)
- IRAK4 (interleukin 1 receptor associated kinase 4)
- TRAF6 (TNF receptor associated factor 6)

Study: PMC1087506
Link: https://pfocr.wikipathways.org/figures/PMC1087506__F8.html
